# transmembrane receptor protein tyrosine kinase adaptor activity

Organism: Bos taurus
Source: Gene Ontology annotations
Aspect: molecular function
Evidence codes: IBA biological aspect of ancestor; IDA direct assay; IEA electronic annotation

The binding activity of a molecule that brings together a transmembrane receptor protein tyrosine kinase and one or more other molecules, permitting them to function in a coordinated way.

Genes annotated directly (5):
- PIK3R1 (phosphoinositide-3-kinase regulatory subunit 1): enables, IDA PMID:1322797
- GRB2 (growth factor receptor bound protein 2): enables, IEA
- IRS2 (insulin receptor substrate 2): enables, IEA
- SH2B2 (SH2B adaptor protein 2): enables, IBA
- IRS1 (insulin receptor substrate 1): enables, IBA

Genes annotated directly: enables, IBA; IEA (4):
DOK2, GAB2, TRADD, FRS2

Identifier: GO:0005068
Synonyms: transmembrane receptor protein tyrosine kinase adaptor protein activity
Parent terms: is a signaling receptor complex adaptor activity; is a receptor tyrosine kinase binding
